ZNF607 (zinc finger protein 607)
Homo sapiens, ChEA3 tissue library, muscle

Content: genes co-expressed with the factor in samples of this tissue

Co-expressed genes (299):
ASB7, TRPC1, SMARCA5, PLEKHA8, CAND1, KDM1A, ZNF286A, ACTR8, SLC39A10, SIKE1, ZNF184, ZSCAN12, BBS10, ZNF182, RAB28, CAPRIN1, ZNF12, GMPS, PTPN13, PHF6, TIGD2, FIP1L1, ZNF260, WDR48, SENP1,
CEP57, DLG3, POGK, RP11-598P20.3, PGBD1, FAM169A, USP51, SALL2, PANK3, KLHL12, SET, MIB1, IGF2BP3, ZNF211, NIPSNAP1, KDM5B, VPS35, NUDT21, NONO, PRKCI, ETNK1, EIF2S3, PALB2, CPSF3, NFXL1,
JADE3, RIMOC1, RYK, EXOC2, LDHB, ZNF391, REST, CDK8, GDI2, HNRNPC, KCTD3, DNMT3B, MSH6, DNAJC6, TOPBP1, CEP120, PJA1, DHX32, AGBL5, MSANTD3-TMEFF1, LRCH2, TLCD5, ZKSCAN4, SINHCAF, ATXN7L3B,
WEE1, E2F5, SPIN1, BBX, PBX3, PURG, ETV1, CBX5, RAP2A, N4BP2, HLTF, BUB1, CSNK1G3, WDHD1, MLLT3, CPNE3, ARHGAP19, CMTR2, SMARCA1, ZNF256, GM2A, CDC14B, SMARCAD1, SUZ12, SMARCC1,
SUPT20H, RNF2, PDK1, POT1, ASXL3, CARNMT1, TASOR, MSH2, G3BP2, NSD3, ZNF709, TRIM2, PRPSAP2, LDAH, ELMOD2, SMC3, WNK3, HS2ST1, RHOBTB3, LEMD3, TRIM71, APPBP2, ARL5B, ZNF614, ELP1,
CARMIL1, MASTL, KIF2A, PPAT, SALL1, ZNF816, SUDS3, EFHC2, FAM149B1, LMBR1, ZNF416, GTF2E1, LPGAT1, RBBP9, DPY19L4, CLTC, RPL5, PPP4R2, IFT70A, SPIN4, NECAP1, HOOK1, ARHGAP42, GLUD1, CCDC6,
TOP2B, KCNIP4, SPRING1, EIF3E, LSM11, PSD3, TMEM41B, BRWD3, DCLRE1A, FADS1, CANX, TMTC3, MEX3C, DCAKD, AGGF1, MAP9, SFXN1, CCNG1, SS18, MSX2, ZFR, TMEM184C, C18orf54, XPR1, TET1,
ZNF322, ZNF608, ZNF627, ZBTB33, SMAD5, HACD3, WDCP, LHFPL2, CNOT6, SUCO, NAP1L1, POLR2B, CTTNBP2, SPECC1L, ZNF610, HPS3, ASCC3, IGF2BP2, AFF2, ZMYM1, KLHL11, PRPF40A, COG6, DHX40, ITCH,
FAM234B, ZNF561, CEP290, KBTBD6, FANCF, ENTPD4, LRRC40, ZNF792, ZNF280C, CSRNP3, PKN2, FAM184A, DNAAF2, SMS, STK26, IGF2BP1, SGPL1, PHTF1, SCML2, AZIN1, ZNF112, LIN7A, DSP, SEPTIN3, XPO1,
HIC2, MATCAP2, KIAA0753, ZNF134, CDC23, TANC2, CENPE, TMEM183A, STARD4, SORD, CDCA7L, DOK6, ZMYM3, RNF8, TDP1, MEIS2, SLF1, RP11-317B17.4, DDX50, TP53BP1, ZNF334, TGIF2, CCNT1, GID8, AP3M1,
TRUB1, REEP3, WDR35, DCP2, SP3, PAQR3, HNRNPLL, STT3B, CSNK2A2, CTPS2, NLK, RP11-244H3.4, EED, RALGPS2, NAB1, AC004381.6, KIF20A, TDRP, MATR3, PPP4R3A, ZNF845, APAF1, KIF18A, CERK, CTNNB1,
COPB1, SLC39A9, GRIP1, NEIL3, RBMXL1, TRIM24, SLC71A1, CCNJ, ADNP2, ZSCAN26, ZNF443, LIN9, TIGD6, SUV39H2, PABPC5, CDK20, LIN28B, MOB1A, YEATS2, CHD4, ZMYM4, ARID3B, DCTN5, SNX14
